Phrf1 (PHD and ring finger domains 1)
Mus musculus, ChIP-Atlas target genes

Method: ChIP-seq peaks within 5 kb of the transcription start site, averaged over public experiments; at most 1,000 genes are listed

Genes ranked by mean peak score (65):
Tcstv3, Or6c213, Abhd6, Wwox, Kpna1, Brox, Aida, Cldn34d, Esr1, Crebzf, Il31ra, Nemf, Lypd11, Oasl1, Asmt, Cbr3, Rps29, Tmem125, Csf2ra, Fam227b, Dtwd1, Dchs2, Tent5c, Rasip1, Izumo1,
Znhit1, Plod3, Sspn, Zfp263, Prkdc, Zfp143, Malt1, Copz1, Taar7a, Taar6, Ifna13, Vmn2r4, Gcgr, Awat2, Bbs2, Plekhg1, Cdh12, Sbno2, Trim50, Vmn2r102, Commd8, Tex53, Cstf2t, Med23, Cdrt4,
Vmn1r2, Tyw1, Sbds, Zrsr2-ps1, Pbk, Commd1, Naaa, Zfp598, Or51f1e, Klrb1b, Scn8a, Rps9, Lrch4, Fbxo24, Tmem115
